# NCIH2110_LUNG

Organism: Homo sapiens
Source: Harmonizome dataset CCLE Cell Line Proteomics
Set type: cell line
Association: gene-cell line associations by differential expression of genes across cell lines
Measurement: protein expression by mass spectrometry

Non-Small Cell Lung Cancer cell line (Cancer Cell Line Encyclopedia)

Genes (335):
NFAT5 FAM120C ING3 ATL1 TRAFD1 ARAP3 PHYH PNPLA2 TAGLN TRIM5 TRMT11 TCOF1 LIN54 FYCO1 POLR3D TFB1M MTCL2 CHD8 MINPP1 ERCC6 TCEANC2 VAMP2 N4BP1 AK4 SOX9
ARMCX2 GBA2 TJAP1 GCHFR ITGA1 MED13 TRIT1 PM20D2 DUSP22 PRDM2 RAP2C FDXR RPS6KB1 RIC8B NUCLEOLIN L3HYPDH CBR3 PFKFB3 DLG2 ABCC1 NBR1 CYFIP2 HM13 MGAT4B PPIL4
SP4 AGO3 KCTD10 SPPL2A JUN SULT2B1 VPS50 FMR1 IDS GOLGB1 BIN3 RBM12 DDR2 RPUSD2 LRRC8C TSC22D4 GAN FOXRED1 TSPAN15 CAPZA1 PRDX1 RBMXL3 COP1 MAGEA4 TBCD
ZDHHC13 HMBS RNF113A ANGEL1 NOS1AP MARK1 ZBED4 ARL15 FBXO11 FEM1B PRPF39 YTHDC1 SLC1A3 MAP4K4 SGO2 PBXIP1 MOV10 PFDN1 TRMT61B ALDOC ACBD6 INTS2 NAT10 CTTNBP2NL WASF1
ACOT8 GOLPH3 HNRNPC ATP6V0A2 ZNF362 EPHX4 NDUFV3 PDE4DIP ETF1 HNRNPUL1 WIPF2 SFXN3 LCOR PLCG1 RRP12 IGF2R PGM2L1 TRIM21 LUC7L NBEA CPEB3 SCFD2 CEP78 RASA1 PDLIM7
CST3 NEBL DNAJC19 DMAC1 DAAM1 ORC5 HYPK TSN CHRNE RPUSD4 PLEKHM2 CMTM7 ERN1 ART4 ZDHHC17 ZNF592 ID1 JCAD C1orf174 FBXL6 IGF2BP2 SC5D PPP3CB MTSS2 CCDC134
RBM28 SNX4 PI4KA LAMB1 KDSR DCP1A FAM3A NAMPT RPL18A PEAK1 ANKRD27 HIKESHI COG3 RBM25 NDFIP1 RHOT1 RELCH EHBP1 TEAD2 LRPPRC CMTR1 BCAP31 AHCYL1 ORAI1 ATXN3
ZFAND1 SLC25A6 CSNK2A2 HSPA5 TLK2 MAOB SLX4 HAUS5 MANBAL RPL35A EIF3I POFUT1 BCAT1 DOT1L TPST1 ACADM SLC39A11 TCEAL4 DKC1 PTRH1 AHNAK LZTS2 APBA1 HSP90AA1 GORAB
NR2F2 LCMT1 HSPH1 HEATR3 NCK2 GNL2 MESD MRPL9 RNLS NSUN2 ITPKA WDR7 ZBTB43 MACROH2A2 PCBP4 EFTUD2 RPS6KB2 IQSEC1 LGALS9C NAT1 POU2F1 SMAD2 USF1 PCYT1A RETREG2
MRM3 HSD17B7 BCL9L STAT6 TSC22D3 MTHFSD ATXN7 HNMT STK24 FH CARD10 MRPL4 GNL3L AIP PLEKHG3 HELZ FOXE1 EHF USP8 HDHD5 VSNL1 HMG20B GNPDA2 MOB1B ZC3HAV1L
MYCBP2 PTPN13 PRR15 REPS2 DPP7 ALAS1 RTF2 SNRPF MAP2K4 PCNT TGFB1I1 SPATA20 NEU1 C2CD5 IGF1R ESCO1 CRKL HS1BP3 DVL2 ANKK1 DHRS9 DAG1 ARSD NBEAL1 NEDD4
COPB2 SMARCD1 DIAPH3 ITSN1 SLC38A12 MED4 PRUNE2 POP7 MED20 MED26 IREB2 GPHN XIAP SLC12A9 FRYL HLA-A ACOX3 HYCC2 NT5C2 SART3 AP1G2 TRMT61A MED22 SERBP1 DTX2
GOLGA4 PICALM LANCL1 LAMTOR2 PRKAA1 CLIC6 HEXIM1 ABR UBA3 DGLUCY IGSF3 SNX9 EPHA4 RHOD TAF15 AGK CPSF3 HLA-F HLA-B CYP2U1 ZNF184 HNRNPM CCN1 TSEN54 NCAPG
ADAM10 IGKC ACSF2 TMEM209 GGA1 SMAD3 ENTR1 SACM1L MAP7D2 DHX9

Link: https://depmap.org/portal/cell_line/NCIH2110_LUNG
